GO term: positive regulation of hepatic stellate cell contraction
Species: Homo sapiens
Database: Gene Ontology annotations
Description: Any process that activates or increases the frequency, rate or extent of hepatic stellate cell contraction.
Identifier: GO:0061874
Parent terms: is a regulation of hepatic stellate cell contraction; is a positive regulation of actin filament-based movement
Regulates: positively regulates hepatic stellate cell contraction
Aspect: biological process
Evidence codes: IEA electronic annotation

Genes annotated directly (1):
- ACTA2 (actin alpha 2, smooth muscle): involved in, IEA
